Organism: Homo sapiens
Source: Harmonizome dataset GAD Gene-Disease Associations
Set type: disease
Association: gene-disease associations curated from genetic association studies
Measurement: genetic association by data aggregation from genome-wide association and other genetic association studies

Genes (5):
HTR2A, NFKBIL1, SLC1A1, SLC6A3, SLC6A4

Set: obsessive- compulsive disorder
An anxiety disorder characterized by recurrent, persistent obsessions or compulsions. Obsessions are the intrusive ideas, thoughts, or images that are experienced as senseless or repugnant. Compulsions are repetitive and seemingly purposeful behavior which the individual generally recognizes as senseless and from which the individual does not derive pleasure although it may provide a release from tension. (Experimental Factor Ontology, EFO_0004242)
